NR1H2 (nuclear receptor subfamily 1 group H member 2)
Homo sapiens, ChEA3 tissue library, fibroblast

Content: genes co-expressed with the factor in samples of this tissue

Co-expressed genes (300):
RNH1 FBXW5 MAF1 SDF4 DPP7 STUB1 SLC75A1 CORO1B GPAA1 FASTK TSPAN4 TMEM129 HSF1 COPE GRN TMEM115 SLC39A13 TSPO TP53I13 SCYL1 EFEMP2 CDIPT BAD ARL6IP4 SHARPIN
PLPPR2 MXRA8 UBXN6 NAPA RABAC1 TSSC4 CRAT LMAN2 SHISA4 UBTD1 CAPN1 PGLS STARD3 SCAND1 RTL8C MAP1LC3A KEAP1 MPG IDUA GUK1 ARPC1B TOM1 MED16 MIB2 NUCB1
PLIN3 TMEM256-PLSCR3 RBM42 MRGPRF MCRIP1 TMUB1 CST3 HOMER3 TBC1D17 GPX1 RBCK1 MZT2B MYDGF SHISA5 TNFRSF1A CHMP1A TPRA1 SPSB3 LMNA CCDC106 EVA1B CERCAM NPDC1 VASN JOSD2
BSG SLC38A10 FCGRT MTCH1 ARAP1 AGPAT2 PRDX5 C1orf122 TMBIM1 PFKL ATP6AP1 ZNF524 CCDC124 PNPLA6 FAM234A LMF2 ZER1 FPGS OAZ1 ST6GALNAC6 CPTP UBALD1 CHMP6 PLD3 IL17RC
P4HTM CYBA TRIP6 ARF5 PPP4C WBP2 PLOD3 FAAP100 TMEM250 AKR7A2 PDLIM7 ZBTB45 CD99 TWF2 PEPD PPP1R16A CHPF YIF1A HGS OSBPL5 CTSA GNB2 SELENOM TNIP2 HSPB1
COMT PCOLCE HDAC5 CAVIN3 TRPC4AP TSC22D4 RAB11B YIPF3 TAX1BP3 SNAPC2 EHD2 TMEM184B COPG1 HMG20B CCDC85B CLTB AP2A1 AP2M1 SIRT6 VPS51 RFNG MGAT1 MAP2K2 CALCOCO1 GJD3
GIPC1 MAN1B1 CLEC11A ZDHHC1 GRINA RHBDF1 ADAM15 DDX49 NFKBIL1 IKBKG GPR137 RNPEP PIGT FKBP8 LZTS2 PIGQ NAGLU BBLN SLC35B2 IGFBP6 ZFPL1 ISOC2 MOB2 PTTG1IP LY6E
BIN1 TMEM259 PPP2R5B EVI5L DAP SPNS1 PFN1 CDC42EP5 GET3 ZFTRAF1 SLC66A2 VAT1 ZNF358 CD151 B4GALT7 SLC39A3 EMILIN1 EGLN2 CHLSN PLOD1 DDOST SPATA20 EML3 MVP IGFBP4
TMED3 TMED1 RRAS ARL2 GPR108 CHPF2 PLXNB2 MAN2B1 P4HB UNC93B1 TPD52L2 LAMB2 TRAPPC1 EIF3G CTSF TRADD PIN1 RIC8A EPS8L2 DMPK RRAGA SNX17 BTBD2 SBNO2 CTSD
IMPDH1 USP20 ENG ACADVL CD81 MMP17 GPSM1 DDAH2 USF2 FLYWCH1 MAFK DYRK1B PTOV1 TRIR TSR3 ABTB1 LOXL1 ANXA11 PRRX2 TBCB SLC10A3 CDC42EP1 TCIRG1 OVCA2 PEX6
RHOC SORBS3 PSKH1 SGSH SMPD1 ELOVL1 COPS7A CLTA PPP6R2 CTDSP1 PPP1R12C MCOLN1 STX10 TBC1D10A PKN1 ADRM1 GLI4 DAPK3 PLEKHF1 MGAT4B METTL26 URM1 PINK1 YIF1B SQSTM1
EHD1 PCED1A RARG RAB34 ATP13A1 LRP10 PIP5K1C SSNA1 ABHD8 STX5 AMPD2 SFXN3 DBNL RAB1B VPS28 CLCN7 TNFRSF12A WDR18 ARSA INF2 TLE5 HSPBP1 SSBP4 SLC25A1 ZNF865
